Organism: Homo sapiens
Source: ChEA3 tissue library, retina
Content: genes co-expressed with the factor in samples of this tissue

Co-expressed genes (300):
DHPS NGRN CDIPTOSP ZSCAN18 GABARAPL2 GET1 ARL3 GNAZ ENO2 MXRA7 UBE2QL1 BBS4 PHF1 SYNGR1 PLEKHB1 TSPAN7 BEX2 SELENOK YPEL3 USP11 PTPRA PRCD ZNF875 BEX5 GOLGA1
NRTN ROGDI DTNBP1 RTN4RL1 SCAMP5 LIN7B NAPB ATP6V0A1 SNAP25 CYB5D1 PIP4P1 TSPAN3 ANKRD33 BACC1 TCEAL2 BICDL1 SLC22A17 MYL4 RP11-655M14.4 GBA2 OR13J1 RDH8 GTPBP1 SPEF1 GPR137B
SMAP2 SLC25A4 TERF2IP TRAC CIPC KAT5 NEURL1 ENDOV TMEM59L SHROOM2 VOPP1 PCBP3 GLB1L2 TOB2 SNRPN PPFIA3 DOC2B KCNIP2 KAT8 GUCA1C OSBP2 PPP1R3F MT3 CLCNKA DGCR6
SMDT1 TCEAL5 CDIP1 TCP10L DOK5 MARCHF9 NOL4L GLS2 EVL GABARAPL1 SAT2 CYTH1 SDR39U1 NSF MAP1LC3A PPM1H JPH3 RP5-1187M17.10 LAMP5 ZFR2 RUNDC3A MAK MADD VAMP2 EIF4E1B
USP2 SMIM10L2A RGS9BP PDZD4 RETREG3 TRAJ49 POU6F1 CNRIP1 COX7A1 PKP1 SNCB MORN5 MAPK4 GNB5 LRIT2 SH3GL2 OR6B3 CDKN2D MXI1 ASPHD2 EZH1 MOAP1 DNAJB2 TULP1 DSCAML1
SLC32A1 ESPN C19orf81 DENND6B FAAH2 MAPRE3 ST3GAL5 NDUFA6 HDAC5 STK35 BBOF1 ATP1A3 NRXN2 TTC3P1 LPCAT1 TAFA3 VASH1 AFF2 DYM SLC25A42 TLCD3B CDK5R2 APBB1 MAP4K1 ROM1
CLSTN1 CALB2 NECAP1 ADGRL1 RTBDN CDS1 LRRC23 ALDOC VDAC1 SLC17A7 ADIPOR1 KDM4B TRNP1 WNK2 AMIGO1 CCDC136 DEFB119 ABCG4 SNAPC5 KRI1 SYNDIG1L HK1 SEC11C AP3M2 HPCAL4
SEPTIN4 NGB PAIP2B B4GAT1 GPRASP1 TMCC2 LRTM1 NAPA JAKMIP1 PDE6D PSD AMPH HS6ST1 ZNF432 ATP6V0B PDXP MRFAP1L1 BRD3OS MTIF3 PACSIN1 MTUS1 REEP6 DHRS13 DNAJC6 FXR2
NRL CAMTA1 RAX2 ZNF385A ABHD10 LAPTM4B PPP2R5B RTP5 PTPRN2 LSM14A SMIM45 NXNL1 REEP2 SNAP91 NRN1L RP11-169I9.2 PCSK2 PDE6G FRMPD2 BHLHE41 RCVRN TCEA2 HCN1 PRDX2 PHYH
RHPN2 CLCN4 TSHZ1 CPLX3 CBX7 DPF3 RNF157 BSCL2 TCEAL6 CAMK1D FBXW4 PLCD4 LINGO1 CFC1 BSPRY DEDD GAD1 COX17 SLC34A1 RAB18 DHRS7 DYNLRB1 LGALSL PIP5K1B GUCY2D
GNAO1 ASB8 FUNDC2 RNF113A TUB HIRIP3 AANAT JMJD6 GAREM1 GABRD APOO SAXO5 SPSB3 PPP3CC ATP1B2 RDH12 ATP8A2 NXPH3 GNG13 SYP RSPH1 CFAP20 AGT DIRAS2 RANGRF
GPI KCNH2 DNAJC27 ANAPC16 BICRAL PTP4A3 GNAT1 KDF1 GABRG3 CPNE6 CYGB TMEM108 FAM222A ARR3 KCTD2 INAFM1 FBXO31 IQSEC1 PCP2 PDE6B CDK20 SYNJ1 BCL2L2 OLFM2 SLITRK2

Transcription factor: AKAP8L (A-kinase anchoring protein 8 like)
